antigen processing and presentation of exogenous peptide antigen
Mus musculus, Gene Ontology annotations

The process in which an antigen-presenting cell expresses a peptide antigen of exogenous origin on its cell surface in association with an MHC protein complex. The peptide is typically a fragment of a larger exogenous protein which has been degraded within the cell.

Identifier: GO:0002478
Synonyms: exogenous peptide antigen processing and presentation
Parent terms: is a antigen processing and presentation of exogenous antigen; is a antigen processing and presentation of peptide antigen
Child terms with annotated genes: antigen processing and presentation of exogenous peptide antigen via MHC class Ib (3); antigen processing and presentation of exogenous peptide antigen via MHC class II (20); antigen processing and presentation of exogenous peptide antigen via MHC class I (13)
Aspect: biological process
Evidence codes: IDA direct assay

Genes annotated directly (1):
- Mpeg1 (macrophage expressed gene 1): involved in, IDA PMID:35471730

Further genes annotated to more specific terms (31):
- Fcgr2b (Fc receptor, IgG, low affinity IIb)
- Ctss (cathepsin S)
- H2-K1 (histocompatibility 2, K1, K region)
- Clec4a2 (C-type lectin domain family 4, member a2)
- Fcgr1 (Fc receptor, IgG, high affinity I)
- Ctse (cathepsin E)
- H2-Eb1 (histocompatibility 2, class II antigen E beta)
- Clec4a1 (C-type lectin domain family 4, member a1)
- Fcer1g (Fc receptor, IgE, high affinity I, gamma polypeptide)
- H2-Ea (histocompatibility 2, class II antigen E alpha)
- H2-Ob (histocompatibility 2, O region beta locus)
- H2-M3 (histocompatibility 2, M region locus 3)
- H2-DMb1 (histocompatibility 2, class II, locus Mb1)
- Clec4a3 (C-type lectin domain family 4, member a3)
- H2-Oa (histocompatibility 2, O region alpha locus)
- Ifi30 (interferon gamma inducible protein 30)
- Traf6 (TNF receptor-associated factor 6)
- Fcgr3 (Fc receptor, IgG, low affinity III)
- H2-DMa (histocompatibility 2, class II, locus DMa)
- Tap2 (transporter 2, ATP-binding cassette, sub-family B (MDR/TAP))
- Unc93b1 (unc-93 homolog B1, TLR signaling regulator)
- H2-DMb2 (histocompatibility 2, class II, locus Mb2)
- Pikfyve (phosphoinositide kinase, FYVE type zinc finger containing)
- Cd74 (CD74 antigen (invariant polypeptide of major histocompatibility complex, class II antigen-associated))
- Lgmn (legumain)
- Clec4a4 (C-type lectin domain family 4, member a4)
- H2-Aa (histocompatibility 2, class II antigen A, alpha)
- B2m (beta-2 microglobulin)
- Mfsd6 (major facilitator superfamily domain containing 6)
- H2-Ab1 (histocompatibility 2, class II antigen A, beta 1)
- Tapbp (TAP binding protein)
